Disease: post-traumatic stress disorder
Species: Xenopus tropicalis
Database: Alliance of Genome Resources disease annotations
Description: An anxiety disorder which results from a traumatic experience that results in psychological trauma.
Identifier: DOID:2055
Synonyms: acute post traumatic stress disorder; chronic post traumatic stress disorder; delayed onset post traumatic stress disorder; post-traumatic neuroses; posttraumatic neuroses; posttraumatic stress disorder
Parent terms: is a anxiety disorder; is a acute stress disorder
Evidence codes: IEA electronic annotation

Associated genes (17):
- adcyap1r1 (adenylate cyclase activating polypeptide 1 (pituitary) receptor type I): implicated via orthology, IEA based on adcyap1r1a (Dre)
- ank3 (ankyrin 3, node of Ranvier (ankyrin G)): implicated via orthology, IEA based on ANK3 (Hsa)
- bax (BCL2-associated X protein): marker via orthology, IEA based on Bax (Rno)
- bcl2 (B-cell CLL/lymphoma 2): marker via orthology, IEA based on Bcl2 (Rno)
- bdnf (brain-derived neurotrophic factor): implicated via orthology, IEA based on BDNF (Hsa) | marker via orthology, IEA based on Bdnf (Rno)
- casp1 (caspase 1): marker via orthology, IEA based on Casp12 (Rno)
- casp9 (caspase 9): marker via orthology, IEA based on Casp9 (Rno)
- grin2a (glutamate receptor, ionotropic, N-methyl D-aspartate 2A): marker via orthology, IEA based on Grin2a (Rno)
- hspa5 (heat shock protein family A (Hsp70) member 5): marker via orthology, IEA based on Hspa5 (Rno)
- mdm2 (MDM2 proto-oncogene): implicated via orthology, IEA based on Mdm2 (Rno)
- nr3c1 (nuclear receptor subfamily 3 group C member 1): marker via orthology, IEA based on Nr3c1 (Rno)
- ntrk2 (neurotrophic receptor tyrosine kinase 2): marker via orthology, IEA based on Ntrk2 (Rno)
- oprm1 (opioid receptor, mu 1): implicated via orthology, IEA based on OPRM1 (Hsa)
- pdia3 (protein disulfide isomerase family A member 3): marker via orthology, IEA based on Pdia3 (Rno)
- sigmar1 (sigma non-opioid intracellular receptor 1): implicated via orthology, IEA based on Sigmar1 (Rno)
- tph2 (tryptophan hydroxylase 2): marker via orthology, IEA based on Tph2 (Rno)
- wfs1 (Wolfram syndrome 1 (wolframin)): marker via orthology, IEA based on Wfs1 (Rno)
